# cation-transporting atpase activity

Organism: Homo sapiens
Source: Harmonizome dataset GO Molecular Function Annotations 2015
Set type: molecular function

Catalysis of the transfer of a solute or solutes from one side of a membrane to the other according to the reaction: ATP + H2O + cation(out) = ADP + phosphate + cation(in). (Gene Ontology, GO_0019829)

Genes (52):
- ATP8A1 (ATPase phospholipid transporting 8A1)
- ATP6V0E1 (ATPase H+ transporting V0 subunit e1)
- ATP6V0C (ATPase H+ transporting V0 subunit c)
- ATP5F1A (ATP synthase F1 subunit alpha)
- ATP5PO (ATP synthase peripheral stalk subunit OSCP)
- ATP5F1C (ATP synthase F1 subunit gamma)
- ATP1A2 (ATPase Na+/K+ transporting subunit alpha 2)
- ATP6V0A2 (ATPase H+ transporting V0 subunit a2)
- ATP1A4 (ATPase Na+/K+ transporting subunit alpha 4)
- ATP4A (ATPase H+/K+ transporting subunit alpha)
- ATP2A1 (ATPase sarcoplasmic/endoplasmic reticulum Ca2+ transporting 1)
- TCIRG1 (T cell immune regulator 1, ATPase H+ transporting V0 subunit a3)
- ATP2C1 (ATPase secretory pathway Ca2+ transporting 1)
- FXYD2 (FXYD domain containing ion transport regulator 2)
- ATP6V0A4 (ATPase H+ transporting V0 subunit a4)
- ATP6V1F (ATPase H+ transporting V1 subunit F)
- ATP4B (ATPase H+/K+ transporting subunit beta)
- ATP6V0E2 (ATPase H+ transporting V0 subunit e2)
- ATP6V0D1 (ATPase H+ transporting V0 subunit d1)
- ATP6V1H (ATPase H+ transporting V1 subunit H)
- ATP6AP1L (ATPase H+ transporting accessory protein 1 like (pseudogene))
- ATP5PB (ATP synthase peripheral stalk-membrane subunit b)
- ATP5F1E (ATP synthase F1 subunit epsilon)
- ATP6V1G1 (ATPase H+ transporting V1 subunit G1)
- ATP6AP1 (ATPase H+ transporting accessory protein 1)
- ATP6V1B2 (ATPase H+ transporting V1 subunit B2)
- ATP2B2 (ATPase plasma membrane Ca2+ transporting 2)
- ATP12A (ATPase H+/K+ transporting non-gastric alpha2 subunit)
- ATP1B1 (ATPase Na+/K+ transporting subunit beta 1)
- ATP6V1C2 (ATPase H+ transporting V1 subunit C2)
- ATP6V0A1 (ATPase H+ transporting V0 subunit a1)
- ATP5F1B (ATP synthase F1 subunit beta)
- ATP7B (ATPase copper transporting beta)
- ATP2B4 (ATPase plasma membrane Ca2+ transporting 4)
- ATP6V1G2 (ATPase H+ transporting V1 subunit G2)
- ATP2B3 (ATPase plasma membrane Ca2+ transporting 3)
- ATP2C2 (ATPase secretory pathway Ca2+ transporting 2)
- ABCB11 (ATP binding cassette subfamily B member 11)
- ATP7A (ATPase copper transporting alpha)
- ATP1B2 (ATPase Na+/K+ transporting subunit beta 2)
- ATP6V1E1 (ATPase H+ transporting V1 subunit E1)
- ATP6V1C1 (ATPase H+ transporting V1 subunit C1)
- ATP6V1E2 (ATPase H+ transporting V1 subunit E2)
- ATP1B3 (ATPase Na+/K+ transporting subunit beta 3)
- ATP2A3 (ATPase sarcoplasmic/endoplasmic reticulum Ca2+ transporting 3)
- ATP5F1D (ATP synthase F1 subunit delta)
- ATP1A3 (ATPase Na+/K+ transporting subunit alpha 3)
- ATP1A1 (ATPase Na+/K+ transporting subunit alpha 1)
- ATP2A2 (ATPase sarcoplasmic/endoplasmic reticulum Ca2+ transporting 2)
- ATP6V1A (ATPase H+ transporting V1 subunit A)
- ATP6V1G3 (ATPase H+ transporting V1 subunit G3)
- ATP2B1 (ATPase plasma membrane Ca2+ transporting 1)

Link: http://amigo.geneontology.org/amigo/term/GO:0019829
